molecular_function (part 2 of 2)
Candida albicans SC5314, Gene Ontology annotations

A molecular process that can be carried out by the action of a single macromolecular machine, usually via direct physical interactions with other molecular entities. Function in this sense denotes an action, or activity, that a gene product (or a complex) performs.

Identifier: GO:0003674
Synonyms: molecular function
Child terms with annotated genes: cytoskeletal motor activity (10); catalytic activity (2090); signal sequence receptor activity (10); structural molecule activity (221); transporter activity (426); binding (2211); electron transfer activity (43); antioxidant activity (28); cargo receptor activity (1); protein folding chaperone (25); translation regulator activity (2); molecular transducer activity (15); molecular adaptor activity (303); molecular function regulator activity (218); molecular carrier activity (73); transcription regulator activity (282); general transcription initiation factor activity (35); molecular sequestering activity (2); molecular template activity (2); fusogenic activity (18); ATP-dependent activity (230); RNA folding chaperone (1); protein-containing complex destabilizing activity (2); protein-containing complex stabilizing activity (1); membrane destabilizing activity (1); molecular tag activity (7); translation factor activity (43)
Aspect: molecular function
Further genes annotated only to more specific terms: 3094
Evidence codes: ND no data

Genes annotated directly: enables, ND, continued:
CAALFM_C404820CA, CAALFM_C404860WA, CAALFM_C404870CA, CAALFM_C404920WA, CAALFM_C404950WA, CAALFM_C404970CA, CAALFM_C404990CA, CAALFM_C405000WA, CAALFM_C405010WA, CAALFM_C405080CA, CAALFM_C405160CA, CAALFM_C405180CA, CAALFM_C405200CA, CAALFM_C405220CA, CAALFM_C405230CA, CAALFM_C405260WA, CAALFM_C405310WA, CAALFM_C405340WA, CAALFM_C405350WA, CAALFM_C405360CA, CAALFM_C405380CA, CAALFM_C405440CA, CAALFM_C405580CA, CAALFM_C405590WA, CAALFM_C405640CA,
CAALFM_C405650WA, CAALFM_C405730WA, CAALFM_C405790WA, CAALFM_C405800CA, CAALFM_C405810WA, CAALFM_C405820WA, CAALFM_C405830WA, CAALFM_C405850CA, CAALFM_C405890WA, CAALFM_C405900CA, CAALFM_C405970WA, CAALFM_C405980CA, CAALFM_C406040WA, CAALFM_C406090CA, CAALFM_C406150CA, CAALFM_C406160WA, CAALFM_C406200WA, CAALFM_C406220CA, CAALFM_C406240WA, CAALFM_C406290WA, CAALFM_C406360CA, CAALFM_C406420WA, CAALFM_C406450WA, CAALFM_C406470WA, CAALFM_C406620CA,
CAALFM_C406630CA, CAALFM_C406640CA, CAALFM_C406670WA, CAALFM_C406680CA, CAALFM_C406690CA, CAALFM_C406730CA, CAALFM_C406740CA, CAALFM_C406790WA, CAALFM_C406810CA, CAALFM_C406850CA, CAALFM_C406940CA, CAALFM_C406960WA, CAALFM_C407000WA, CAALFM_C407020CA, CAALFM_C407080CA, CAALFM_C407130WA, CAALFM_C407140WA, CAALFM_C407160WA, CAALFM_C407170CA, CAALFM_C407210WA, CAALFM_C407240WA, CAALFM_C500040CA, CAALFM_C500050WA, CAALFM_C500060CA, CAALFM_C500090CA,
CAALFM_C500100CA, CAALFM_C500120WA, CAALFM_C500130CA, CAALFM_C500140CA, CAALFM_C500160WA, CAALFM_C500170WA, CAALFM_C500230CA, CAALFM_C500250CA, CAALFM_C500310CA, CAALFM_C500330CA, CAALFM_C500380WA, CAALFM_C500390CA, CAALFM_C500400CA, CAALFM_C500510WA, CAALFM_C500530WA, CAALFM_C500550CA, CAALFM_C500580WA, CAALFM_C500600CA, CAALFM_C500610CA, CAALFM_C500620WA, CAALFM_C500760WA, CAALFM_C500780CA, CAALFM_C500820WA, CAALFM_C500840WA, CAALFM_C500850CA,
CAALFM_C500920WA, CAALFM_C501000CA, CAALFM_C501020CA, CAALFM_C501040WA, CAALFM_C501050CA, CAALFM_C501070CA, CAALFM_C501090CA, CAALFM_C501110WA, CAALFM_C501170WA, CAALFM_C501190WA, CAALFM_C501200WA, CAALFM_C501220WA, CAALFM_C501260WA, CAALFM_C501310WA, CAALFM_C501350WA, CAALFM_C501410CA, CAALFM_C501420WA, CAALFM_C501430CA, CAALFM_C501440CA, CAALFM_C501470CA, CAALFM_C501490CA, CAALFM_C501530CA, CAALFM_C501540WA, CAALFM_C501550CA, CAALFM_C501560CA,
CAALFM_C501710CA, CAALFM_C501730WA, CAALFM_C501880CA, CAALFM_C501890WA, CAALFM_C501900CA, CAALFM_C501980CA, CAALFM_C501990WA, CAALFM_C502020CA, CAALFM_C502060WA, CAALFM_C502130WA, CAALFM_C502140CA, CAALFM_C502190CA, CAALFM_C502200WA, CAALFM_C502210WA, CAALFM_C502280CA, CAALFM_C502310CA, CAALFM_C502320CA, CAALFM_C502330WA, CAALFM_C502350CA, CAALFM_C502360CA, CAALFM_C502390CA, CAALFM_C502410CA, CAALFM_C502450WA, CAALFM_C502480WA, CAALFM_C502510CA,
CAALFM_C502520WA, CAALFM_C502560CA, CAALFM_C502580WA, CAALFM_C502590CA, CAALFM_C502620CA, CAALFM_C502640WA, CAALFM_C502680WA, CAALFM_C502730CA, CAALFM_C502740WA, CAALFM_C502800CA, CAALFM_C502830WA, CAALFM_C502990WA, CAALFM_C503000CA, CAALFM_C503030WA, CAALFM_C503040WA, CAALFM_C503110CA, CAALFM_C503120WA, CAALFM_C503140CA, CAALFM_C503170CA, CAALFM_C503260CA, CAALFM_C503290CA, CAALFM_C503300CA, CAALFM_C503370CA, CAALFM_C503410CA, CAALFM_C503430WA,
CAALFM_C503440WA, CAALFM_C503460CA, CAALFM_C503490CA, CAALFM_C503510CA, CAALFM_C503520WA, CAALFM_C503530CA, CAALFM_C503550WA, CAALFM_C503560WA, CAALFM_C503630CA, CAALFM_C503650CA, CAALFM_C503670CA, CAALFM_C503690WA, CAALFM_C503710CA, CAALFM_C503730WA, CAALFM_C503740WA, CAALFM_C503780CA, CAALFM_C503800WA, CAALFM_C503810CA, CAALFM_C503850WA, CAALFM_C503870CA, CAALFM_C503880CA, CAALFM_C503910CA, CAALFM_C503920CA, CAALFM_C503950WA, CAALFM_C503960WA,
CAALFM_C503970WA, CAALFM_C503980WA, CAALFM_C504010CA, CAALFM_C504030WA, CAALFM_C504050WA, CAALFM_C504140WA, CAALFM_C504150CA, CAALFM_C504170WA, CAALFM_C504310WA, CAALFM_C504320CA, CAALFM_C504330WA, CAALFM_C504340WA, CAALFM_C504350CA, CAALFM_C504360CA, CAALFM_C504380CA, CAALFM_C504390CA, CAALFM_C504460CA, CAALFM_C504540CA, CAALFM_C504550WA, CAALFM_C504610WA, CAALFM_C504620CA, CAALFM_C504690CA, CAALFM_C504720CA, CAALFM_C504770WA, CAALFM_C504840CA,
CAALFM_C504850WA, CAALFM_C504860CA, CAALFM_C504870WA, CAALFM_C504890CA, CAALFM_C504910WA, CAALFM_C504950CA, CAALFM_C504960WA, CAALFM_C504980WA, CAALFM_C505000CA, CAALFM_C505010WA, CAALFM_C505020CA, CAALFM_C505060CA, CAALFM_C505070WA, CAALFM_C505150CA, CAALFM_C505180WA, CAALFM_C505200CA, CAALFM_C505240CA, CAALFM_C505270CA, CAALFM_C505340WA, CAALFM_C505350WA, CAALFM_C505440CA, CAALFM_C505510CA, CAALFM_C600080CA, CAALFM_C600090WA, CAALFM_C600120WA,
CAALFM_C600170CA, CAALFM_C600180CA, CAALFM_C600190WA, CAALFM_C600230WA, CAALFM_C600250WA, CAALFM_C600270WA, CAALFM_C600310WA, CAALFM_C600360CA, CAALFM_C600380CA, CAALFM_C600400CA, CAALFM_C600430CA, CAALFM_C600490WA, CAALFM_C600520WA, CAALFM_C600550WA, CAALFM_C600560WA, CAALFM_C600630WA, CAALFM_C600640CA, CAALFM_C600680CA, CAALFM_C600690WA, CAALFM_C600710WA, CAALFM_C600730WA, CAALFM_C600760WA, CAALFM_C600770CA, CAALFM_C600800CA, CAALFM_C600810CA,
CAALFM_C600900CA, CAALFM_C600920WA, CAALFM_C600930CA, CAALFM_C600940CA, CAALFM_C600980CA, CAALFM_C601080CA, CAALFM_C601120CA, CAALFM_C601200WA, CAALFM_C601300WA, CAALFM_C601330CA, CAALFM_C601340CA, CAALFM_C601350WA, CAALFM_C601360WA, CAALFM_C601370WA, CAALFM_C601380CA, CAALFM_C601450CA, CAALFM_C601490CA, CAALFM_C601560WA, CAALFM_C601590WA, CAALFM_C601620WA, CAALFM_C601810WA, CAALFM_C601880WA, CAALFM_C601940WA, CAALFM_C601950CA, CAALFM_C601960WA,
CAALFM_C601980CA, CAALFM_C602020CA, CAALFM_C602090CA, CAALFM_C602110WA, CAALFM_C602140WA, CAALFM_C602150CA, CAALFM_C602180WA, CAALFM_C602200CA, CAALFM_C602210WA, CAALFM_C602280WA, CAALFM_C602300CA, CAALFM_C602310WA, CAALFM_C602330WA, CAALFM_C602370CA, CAALFM_C602410WA, CAALFM_C602430WA, CAALFM_C602450WA, CAALFM_C602460CA, CAALFM_C602470WA, CAALFM_C602490CA, CAALFM_C602530CA, CAALFM_C602540CA, CAALFM_C602550WA, CAALFM_C602620CA, CAALFM_C602640CA,
CAALFM_C602660CA, CAALFM_C602680WA, CAALFM_C602720CA, CAALFM_C602740WA, CAALFM_C602760WA, CAALFM_C602790CA, CAALFM_C602800WA, CAALFM_C602810CA, CAALFM_C602900CA, CAALFM_C602940CA, CAALFM_C602950CA, CAALFM_C602960WA, CAALFM_C602970CA, CAALFM_C602990WA, CAALFM_C603000CA, CAALFM_C603050CA, CAALFM_C603070CA, CAALFM_C603090WA, CAALFM_C603110CA, CAALFM_C603150CA, CAALFM_C603180CA, CAALFM_C603210CA, CAALFM_C603220WA, CAALFM_C603240WA, CAALFM_C603280WA,
CAALFM_C603290WA, CAALFM_C603300CA, CAALFM_C603310WA, CAALFM_C603330CA, CAALFM_C603360CA, CAALFM_C603370WA, CAALFM_C603390WA, CAALFM_C603420WA, CAALFM_C603430CA, CAALFM_C603440WA, CAALFM_C603460WA, CAALFM_C603470WA, CAALFM_C603520CA, CAALFM_C603530CA, CAALFM_C603550CA, CAALFM_C603570WA, CAALFM_C603590CA, CAALFM_C603620CA, CAALFM_C603730CA, CAALFM_C603740WA, CAALFM_C603780CA, CAALFM_C603800CA, CAALFM_C603820CA, CAALFM_C603950CA, CAALFM_C603990CA,
CAALFM_C604070CA, CAALFM_C604080WA, CAALFM_C604100WA, CAALFM_C604120CA, CAALFM_C604140CA, CAALFM_C604150WA, CAALFM_C604190CA, CAALFM_C604230WA, CAALFM_C604250WA, CAALFM_C604260CA, CAALFM_C604280WA, CAALFM_C604300WA, CAALFM_C604320CA, CAALFM_C604400WA, CAALFM_C604420WA, CAALFM_C604440CA, CAALFM_C604480CA, CAALFM_C604530CA, CAALFM_C604550CA, CAALFM_C700010CA, CAALFM_C700030WA, CAALFM_C700040CA, CAALFM_C700070CA, CAALFM_C700120WA, CAALFM_C700160CA,
CAALFM_C700190WA, CAALFM_C700210CA, CAALFM_C700230WA, CAALFM_C700240WA, CAALFM_C700260CA, CAALFM_C700270WA, CAALFM_C700300WA, CAALFM_C700310CA, CAALFM_C700350CA, CAALFM_C700380WA, CAALFM_C700410CA, CAALFM_C700420CA, CAALFM_C700450CA, CAALFM_C700460WA, CAALFM_C700500WA, CAALFM_C700590WA, CAALFM_C700600CA, CAALFM_C700610CA, CAALFM_C700630CA, CAALFM_C700760CA, CAALFM_C700770WA, CAALFM_C700780WA, CAALFM_C700810WA, CAALFM_C700830CA, CAALFM_C700840CA,
CAALFM_C700850WA, CAALFM_C700880CA, CAALFM_C700910CA, CAALFM_C700920CA, CAALFM_C701000CA, CAALFM_C701010WA, CAALFM_C701020CA, CAALFM_C701030CA, CAALFM_C701040CA, CAALFM_C701050WA, CAALFM_C701060WA, CAALFM_C701100CA, CAALFM_C701130CA, CAALFM_C701160CA, CAALFM_C701210CA, CAALFM_C701270CA, CAALFM_C701320WA, CAALFM_C701350CA, CAALFM_C701380WA, CAALFM_C701390WA, CAALFM_C701400CA, CAALFM_C701430CA, CAALFM_C701440WA, CAALFM_C701480WA, CAALFM_C701490WA,
CAALFM_C701500WA, CAALFM_C701600WA, CAALFM_C701610WA, CAALFM_C701650WA, CAALFM_C701670WA, CAALFM_C701680CA, CAALFM_C701690WA, CAALFM_C701700WA, CAALFM_C701710WA, CAALFM_C701720WA, CAALFM_C701740CA, CAALFM_C701880CA, CAALFM_C701910CA, CAALFM_C701930CA, CAALFM_C701960WA, CAALFM_C702090CA, CAALFM_C702110WA, CAALFM_C702120CA, CAALFM_C702130WA, CAALFM_C702140WA, CAALFM_C702170CA, CAALFM_C702210WA, CAALFM_C702250WA, CAALFM_C702260WA, CAALFM_C702280WA,
CAALFM_C702290WA, CAALFM_C702310CA, CAALFM_C702340CA, CAALFM_C702350CA, CAALFM_C702360WA, CAALFM_C702370WA, CAALFM_C702420CA, CAALFM_C702430CA, CAALFM_C702450WA, CAALFM_C702460CA, CAALFM_C702470CA, CAALFM_C702480WA, CAALFM_C702520WA, CAALFM_C702530CA, CAALFM_C702540WA, CAALFM_C702550CA, CAALFM_C702560WA, CAALFM_C702630WA, CAALFM_C702660CA, CAALFM_C702670WA, CAALFM_C702780WA, CAALFM_C702850WA, CAALFM_C702920WA, CAALFM_C702930CA, CAALFM_C702960CA,
CAALFM_C703000CA, CAALFM_C703040WA, CAALFM_C703050WA, CAALFM_C703140WA, CAALFM_C703150WA, CAALFM_C703160WA, CAALFM_C703210WA, CAALFM_C703230CA, CAALFM_C703240WA, CAALFM_C703260CA, CAALFM_C703270WA, CAALFM_C703280CA, CAALFM_C703310WA, CAALFM_C703370CA, CAALFM_C703380WA, CAALFM_C703410CA, CAALFM_C703460WA, CAALFM_C703550CA, CAALFM_C703560WA, CAALFM_C703580CA, CAALFM_C703620CA, CAALFM_C703680WA, CAALFM_C703690WA, CAALFM_C703730CA, CAALFM_C703760WA,
CAALFM_C703800WA, CAALFM_C703820CA, CAALFM_C703830CA, CAALFM_C703840WA, CAALFM_C703850WA, CAALFM_C703880CA, CAALFM_C703890CA, CAALFM_C703970CA, CAALFM_C703980WA, CAALFM_C703990CA, CAALFM_C704000WA, CAALFM_C704060WA, CAALFM_C704070CA, CAALFM_C704080CA, CAALFM_C704090CA, CAALFM_C704120WA, CAALFM_C704140CA, CAALFM_C704150WA, CAALFM_C704170WA, CAALFM_C704240CA, CAALFM_C704320WA, CAALFM_C704340CA, CAALFM_CR00010CA, CAALFM_CR00040CA, CAALFM_CR00060CA,
CAALFM_CR00090CA, CAALFM_CR00110WA, CAALFM_CR00160CA, CAALFM_CR00230WA, CAALFM_CR00270CA, CAALFM_CR00280CA, CAALFM_CR00290WA, CAALFM_CR00310CA, CAALFM_CR00340CA, CAALFM_CR00470WA, CAALFM_CR00490WA, CAALFM_CR00530WA, CAALFM_CR00600CA, CAALFM_CR00700WA, CAALFM_CR00720WA, CAALFM_CR00750CA, CAALFM_CR00810WA, CAALFM_CR00820CA, CAALFM_CR00830WA, CAALFM_CR00840CA, CAALFM_CR00870CA, CAALFM_CR00880WA, CAALFM_CR00890CA, CAALFM_CR00910WA, CAALFM_CR01020CA,
CAALFM_CR01080WA, CAALFM_CR01090WA, CAALFM_CR01100CA, CAALFM_CR01180WA, CAALFM_CR01250CA, CAALFM_CR01260WA, CAALFM_CR01280CA, CAALFM_CR01300WA, CAALFM_CR01320CA, CAALFM_CR01350CA, CAALFM_CR01370CA, CAALFM_CR01380WA, CAALFM_CR01410CA, CAALFM_CR01440CA, CAALFM_CR01490CA, CAALFM_CR01510CA, CAALFM_CR01530CA, CAALFM_CR01560WA, CAALFM_CR01570WA, CAALFM_CR01600CA, CAALFM_CR01710WA, CAALFM_CR01770CA, CAALFM_CR01780WA, CAALFM_CR01810CA, CAALFM_CR01820WA,
CAALFM_CR01950WA, CAALFM_CR02060WA, CAALFM_CR02260CA, CAALFM_CR02270CA, CAALFM_CR02300CA, CAALFM_CR02340WA, CAALFM_CR02380CA, CAALFM_CR02390WA, CAALFM_CR02410WA, CAALFM_CR02420WA, CAALFM_CR02440WA, CAALFM_CR02460WA, CAALFM_CR02500WA, CAALFM_CR02550CA, CAALFM_CR02570CA, CAALFM_CR02610CA, CAALFM_CR02620CA, CAALFM_CR02630CA, CAALFM_CR02670CA, CAALFM_CR02690WA, CAALFM_CR02700WA, CAALFM_CR02800CA, CAALFM_CR02880WA, CAALFM_CR02930WA, CAALFM_CR02940CA,
CAALFM_CR02960WA, CAALFM_CR03000CA, CAALFM_CR03020CA, CAALFM_CR03080CA, CAALFM_CR03120WA, CAALFM_CR03130WA, CAALFM_CR03160WA, CAALFM_CR03180WA, CAALFM_CR03220CA, CAALFM_CR03250CA, CAALFM_CR03260WA, CAALFM_CR03320CA, CAALFM_CR03340CA, CAALFM_CR03360WA, CAALFM_CR03410WA, CAALFM_CR03430WA, CAALFM_CR03470WA, CAALFM_CR03480WA, CAALFM_CR03510WA, CAALFM_CR03530WA, CAALFM_CR03560WA, CAALFM_CR03600CA, CAALFM_CR03670WA, CAALFM_CR03690WA, CAALFM_CR03700CA,
CAALFM_CR03710CA, CAALFM_CR03730CA, CAALFM_CR03760WA, CAALFM_CR03780CA, CAALFM_CR03840CA, CAALFM_CR03860CA, CAALFM_CR03870WA, CAALFM_CR03930CA, CAALFM_CR03940WA, CAALFM_CR03950WA, CAALFM_CR03960CA, CAALFM_CR03980WA, CAALFM_CR04110WA, CAALFM_CR04160CA, CAALFM_CR04220CA, CAALFM_CR04280CA, CAALFM_CR04310CA, CAALFM_CR04330WA, CAALFM_CR04370WA, CAALFM_CR04390CA, CAALFM_CR04400WA, CAALFM_CR04410WA, CAALFM_CR04450CA, CAALFM_CR04460CA, CAALFM_CR04500CA,
CAALFM_CR04580WA, CAALFM_CR04600WA, CAALFM_CR04610CA, CAALFM_CR04650WA, CAALFM_CR04680CA, CAALFM_CR04710WA, CAALFM_CR04730WA, CAALFM_CR04750WA, CAALFM_CR04770CA, CAALFM_CR04820WA, CAALFM_CR04850CA, CAALFM_CR04860CA, CAALFM_CR04920WA, CAALFM_CR04940WA, CAALFM_CR04970CA, CAALFM_CR04980CA, CAALFM_CR05030WA, CAALFM_CR05130CA, CAALFM_CR05140WA, CAALFM_CR05150WA, CAALFM_CR05160CA, CAALFM_CR05200CA, CAALFM_CR05210WA, CAALFM_CR05330WA, CAALFM_CR05360CA,
CAALFM_CR05450CA, CAALFM_CR05460WA, CAALFM_CR05480WA, CAALFM_CR05500CA, CAALFM_CR05540CA, CAALFM_CR05580CA, CAALFM_CR05640CA, CAALFM_CR05680CA, CAALFM_CR05700CA, CAALFM_CR05710CA, CAALFM_CR05750WA, CAALFM_CR05760CA, CAALFM_CR05770WA, CAALFM_CR05800CA, CAALFM_CR05840WA, CAALFM_CR05860WA, CAALFM_CR05880WA, CAALFM_CR05900WA, CAALFM_CR05910WA, CAALFM_CR06010WA, CAALFM_CR06020WA, CAALFM_CR06060WA, CAALFM_CR06090WA, CAALFM_CR06140WA, CAALFM_CR06170WA,
CAALFM_CR06250WA, CAALFM_CR06260WA, CAALFM_CR06270WA, CAALFM_CR06290CA, CAALFM_CR06320CA, CAALFM_CR06330CA, CAALFM_CR06380CA, CAALFM_CR06430WA, CAALFM_CR06450WA, CAALFM_CR06500CA, CAALFM_CR06510WA, CAALFM_CR06550CA, CAALFM_CR06570CA, CAALFM_CR06580WA, CAALFM_CR06620WA, CAALFM_CR06650CA, CAALFM_CR06780WA, CAALFM_CR06820WA, CAALFM_CR06840WA, CAALFM_CR06850CA, CAALFM_CR06920WA, CAALFM_CR06930WA, CAALFM_CR06970CA, CAALFM_CR06980WA, CAALFM_CR06990WA,
CAALFM_CR07020WA, CAALFM_CR07030CA, CAALFM_CR07110CA, CAALFM_CR07120CA, CAALFM_CR07140CA, CAALFM_CR07160CA, CAALFM_CR07190WA, CAALFM_CR07200WA, CAALFM_CR07220CA, CAALFM_CR07230WA, CAALFM_CR07260CA, CAALFM_CR07310WA, CAALFM_CR07320CA, CAALFM_CR07340CA, CAALFM_CR07350WA, CAALFM_CR07370WA, CAALFM_CR07460CA, CAALFM_CR07470WA, CAALFM_CR07480WA, CAALFM_CR07500WA, CAALFM_CR07540CA, CAALFM_CR07570WA, CAALFM_CR07640CA, CAALFM_CR07660CA, CAALFM_CR07690WA,
CAALFM_CR07740WA, CAALFM_CR07780WA, CAALFM_CR07830CA, CAALFM_CR07840CA, CAALFM_CR07850WA, CAALFM_CR07870WA, CAALFM_CR07920WA, CAALFM_CR08040WA, CAALFM_CR08050CA, CAALFM_CR08110WA, CAALFM_CR08130WA, CAALFM_CR08190WA, CAALFM_CR08260CA, CAALFM_CR08270WA, CAALFM_CR08280WA, CAALFM_CR08290WA, CAALFM_CR08300CA, CAALFM_CR08350WA, CAALFM_CR08380CA, CAALFM_CR08430WA, CAALFM_CR08440WA, CAALFM_CR08450CA, CAALFM_CR08470WA, CAALFM_CR08500WA, CAALFM_CR08520CA,
CAALFM_CR08580CA, CAALFM_CR08610WA, CAALFM_CR08620CA, CAALFM_CR08650CA, CAALFM_CR08670CA, CAALFM_CR08710WA, CAALFM_CR08720WA, CAALFM_CR08740WA, CAALFM_CR08830WA, CAALFM_CR08880CA, CAALFM_CR08930CA, CAALFM_CR08940WA, CAALFM_CR08980CA, CAALFM_CR09040WA, CAALFM_CR09060WA, CAALFM_CR09070CA, CAALFM_CR09090CA, CAALFM_CR09140CA, CAALFM_CR09150WA, CAALFM_CR09190CA, CAALFM_CR09230CA, CAALFM_CR09240CA, CAALFM_CR09310WA, CAALFM_CR09330CA, CAALFM_CR09350CA,
CAALFM_CR09410WA, CAALFM_CR09440CA, CAALFM_CR09460CA, CAALFM_CR09490WA, CAALFM_CR09500CA, CAALFM_CR09530CA, CAALFM_CR09560CA, CAALFM_CR09570WA, CAALFM_CR09580CA, CAALFM_CR09610CA, CAALFM_CR09620CA, CAALFM_CR09640CA, CAALFM_CR09660WA, CAALFM_CR09670CA, CAALFM_CR09800CA, CAALFM_CR09810WA, CAALFM_CR09840CA, CAALFM_CR09930WA, CAALFM_CR09940WA, CAALFM_CR09990WA, CAALFM_CR10020CA, CAALFM_CR10040WA, CAALFM_CR10060WA, CAALFM_CR10120CA, CAALFM_CR10130WA,
CAALFM_CR10170CA, CAALFM_CR10190CA, CAALFM_CR10200WA, CAALFM_CR10230WA, CAALFM_CR10280WA, CAALFM_CR10290CA, CAALFM_CR10310WA, CAALFM_CR10380CA, CAALFM_CR10420WA, CAALFM_CR10430CA, CAALFM_CR10440WA, CAALFM_CR10500CA, CAALFM_CR10510WA, CAALFM_CR10530WA, CAALFM_CR10630WA, CAALFM_CR10760CA, CAALFM_CR10810CA, CAALFM_CR10830CA, CAN2, CAN3, CAS4, CCC1, CCJ1, CCW14, CCZ1,
CDC11, CDC12, CDC13, CDC23, CDC34, CDC39, CDC45, CDC50, CDC55, CDC73, CEF1, CEX1, CGR1, CHL4, CHO2, CHS6, CHS7, CIC1, CIP1, CIS2, CIS301, CIS302, CIS303, CIS304, CIS305,
CIS308, CIS312, CNS1, COE1, COE2, COG4, COI1, COQ4, COX11, COX13, COX19, COX4, COX6, COX7, COX8, COX9, CPA1, CPR3, CPR6, CRC1, CRN1, CR_00450C_A, CR_00690C_A, CR_02320W_A, CR_02470W_A,
CR_02660C_A, CR_05350W_A, CR_05470C_A, CR_06190C_A, CR_06200C_A, CR_06210C_A, CR_06220C_A, CR_06600C_A, CR_06630W_A, CR_08140W_A, CR_09050C_A, CR_10460W_A, CR_10470C_A, CSM1, CSM3, CSO99, CSP1, CSP2, CSP37, CSU52, CSU57, CTA1, CTA2, CTA24, CTA26,
CTA3, CTA6, CTA9, CTF5, CTF8, CTP1, CTR2, CTR9, CUB1, CUE5, CWC25, CWH43, CWP419, CYK3, CYS4, DAG7, DCC1, DCG1, DDR48, DEF1, DEM1, DFG16, DIE2, DIP2, DIP5,
DIT1, DJP1, DOA4, DOP1, DOS2, DOT1, DOT4, DOT6, DPP1, DPP2, DPP3, DSE1, DSL1, ECI1, ECM1, ECM15, ECM18, ECM21, ECM25, ECM29, ECM3, ECM33, ECM331, ECM38, ECM7,
ECO1, ECS1, ECS2, EFR3, EGD1, EHT1, EIP1, EIS1, ELA1, ELC1, EMC9, EMF1, EMP24, EMP46, EMP70, ENP1, ENP2, ENT3, ERB1, ERD1, ERG28, ERG9, ERP5, ERV1, ERV25,
ERV29, ERV46, ESC4, ESP1, EVP1, EXM2, EXO70, EXO84, FAA2, FAA2-1, FAA2-3, FAA21, FAR1, FAT1, FAV1, FAV2, FAV3, FEN1, FEN12, FGR12, FGR13, FGR16, FGR18, FGR23, FGR24,
FGR28, FGR29, FGR32, FGR34, FGR37, FGR38, FGR39, FGR41, FGR42, FGR43, FGR46, FGR47, FGR50, FGR51, FGR6-1, FGR6-10, FGR6-3, FGR6-4, FIG1, FLO9, FMP27, FMP45, FMT1, FOL1, FRE30,
FRP3, FRP5, FRP6, FUS1, FYV5, FZO1, GAC2, GAR1, GCD1, GCD2, GCD7, GCN3, GCV2, GCV3, GCY1, GDS1, GDT1, GIG1, GIN1, GIR2, GLE1, GLE2, GLO2, GLO3, GNP1,
GNP3, GOA1, GPI13, GPI15, GPI2, GRP1, GRR1, GRX1, GSG1, GST1, GST3, GTT1, GTT12, GUK1, GUP1, GVP36, GYP1, GYP2, GYP5, GYP7, GYP8, HAL21, HAP41, HAP42, HBR2,
HBR3, HCH1, HEX3, HGH1, HIR2, HIR3, HIT1, HLJ1, HNV1, HOC1, HOM3, HOT1, HPC2, HRQ2, HSM3, HSP12, HSP21, HSP30, HSP31, HUB1, HWP2, HYM1, HYR3, HYR4, IAH1,
ICE2, IDI1, IFA14, IFA21, IFA4, IFD1, IFD3, IFF11, IFF3, IFF4, IFF5, IFF6, IFF8, IFF9, IFI3, IFU5, IHD1, IHD2, IMG2, IML1, IML2, IML3, INN1, IRA2, IRO1,
IRR1, IRS4, IST1, IST2, ISY1, ITS1, ITS2, JIP5, KAR4, KAR5, KAR9, KCH1, KEL1, KER1, KEX1, KOG1, KRE1, KRE5, KRE6, KRE62, KRE9, KRP1, KTI11, KTI12, LAS1,
LDG3, LEA1, LEM3, LEU5, LMO1, LPI9, LSP1, LTV1, LYP1, LYS9, MAF1, MAK16, MAK21, MAK32, MAM33, MCD1, MCI4, MCP1, MCU1, MDG1, MDJ2, MDM10, MDM12, MDM36, MDS3,
MEA1, MEC3, MED16, MED21, MED3, MET13, MET18, MET8, MEX67, MFG1, MGM101, MHP1, MIM1, MLP1, MMD1, MMM1, MMS22, MNE1, MNL1, MNN4, MNN41, MNN42, MNN43, MNN44, MNN46,
MNN47, MOH1, MON2, MPP10, MRP2, MRP20, MRP21, MRP7, MRP8, MRPL10, MRPL19, MRPL27, MRPL33, MRPL36, MRPL37, MRPL40, MRPL8, MRT4, MRV1, MRV2, MRV3, MRV4, MRV5, MRV6, MRV8,
MSB1, MSB2, MSC3, MSN5, MSO1, MSS2, MSS51, MTM1, MTR2, MTW1, MUB1, MUC1, MUM2, MVB12, MXR1, NAA25, NAN1, NAP1, NAR1, NAT2, NBP2, NCE102, NCE4, NCR1, NDU1,
NEP1, NGG1, NIF3, NIP100, NIT3, NMA111, NMD3, NNF1, NOC2, NOC4, NOP14, NOT3, NOT5, NPL4, NPL6, NRG2, NRI1, NRI2, NRM1, NSA1, NSA2, NSG2, NSL1, NSP1, NTF2,
NUE1, NUE2, NUO1, NUO2, NUO3, NUO4, NUP159, NUP188, NUP60, NUP84, OAC1, OBPA, OFR1, OMA1, OP4, OPI1, OPY1, OPY2, ORC1, ORC2, ORC5, ORM1, OSH2, OSH4, OST1,
OXR1, PAL1, PAM16, PAM17, PAM18, PBR1, PCD1, PDI1, PDR17, PDR6, PEA2, PEP1, PEP12, PEP8, PES1, PET100, PET111, PET127, PET9, PEX11, PEX17, PEX22, PEX3, PEX8, PGA1,
PGA11, PGA12, PGA13, PGA14, PGA15, PGA16, PGA17, PGA18, PGA19, PGA22, PGA23, PGA25, PGA26, PGA27, PGA28, PGA30, PGA31, PGA32, PGA33, PGA34, PGA37, PGA38, PGA39, PGA41, PGA42,
PGA43, PGA44, PGA45, PGA46, PGA48, PGA49, PGA50, PGA52, PGA53, PGA54, PGA55, PGA56, PGA57, PGA58, PGA59, PGA6, PGA60, PGA61, PGA62, PGA63, PHB1, PHB12, PHB2, PHM5, PHO13,
PHO23, PHO86, PHO88, PHO91, PIL1, PIN3, PIR32, PMP1, PMP3, PMP5, POM152, POP3, POR1, POX18, PPP1, PRC3, PRE1, PRE10, PRE4, PRE5, PRE6, PRE7, PRE8, PRE9, PRI2,
PRM1, PRM9, PRN1, PRN2, PRN3, PRN4, PRO3, PRP18, PRP3, PRP4, PRP40, PRP45, PRY1, PSA2, PSD1, PSD2, PSF1, PSF2, PSF3, PSO2, PSP1, PSY2, PSY4, PTH2, PTP1,
PTR3, PUP2, PUP3, PUT1, PUT4, PWP1, PWP2, QCE1, QCR10, QCR6, QCR7, QCR8, QCR9, RAD14, RAD23, RAD50, RAD57, RAD59, RAD7, RAD9, RAV2, RAX1, RAX2, RBR1, RBR2,
RBR3, RBT1, RCE1, RCH1, RCT1, RCY1, RDI1, REC8, REG1, REI1, RET2, RFC52, RGS2, RHD2, RHD3, RHT1, RIB5, RIB7, RIC1, RIM1, RIM2, RIM20, RIM21, RIM8, RIM9,
RKI1, RLP24, RMP1, RMS1, RNA1, ROD1, ROM2, ROT1, RPA34, RPC31, RPF2, RPG1A, RPL15A, RPL17B, RPL2, RPL24A, RPL30, RPL7, RPL82, RPL8B, RPM2, RPN10, RPN12, RPN13, RPN5,
RPN6, RPN7, RPN9, RPP0, RPP1, RPR2, RPS10, RPS12, RPS13, RPS19A, RPS21B, RPS22A, RPS23A, RPS25B, RPS27, RPS27A, RPS28B, RPS6A, RPS8A, RRN3, RRP15, RRP42, RRP9, RRS1, RSC2,
RSC4, RSC58, RSC8, RSC9, RSN1, RSP5, RTA2, RTA3, RTA4, RTS1, RTT102, RXT3, SAC3, SAC7, SAH1, SAM35, SAM37, SAM4, SAM50, SAM51, SAS10, SAS3, SCL1, SCP1, SCR1,
SDA1, SDC1, SDH4, SDH8, SDS24, SEC1, SEC10, SEC13, SEC2, SEC22, SEC3, SEC34, SEC5, SEC6, SEC61, SEC62, SEC63, SEC65, SEC7, SEC72, SEC8, SEC9, SEG1, SEM1, SEP7,
SER1, SER2, SET3, SET5, SET6, SFC1, SFH1, SFH5, SFI1, SFT1, SFT2, SGA1, SGO1, SGT1, SGT2, SHE9, SHY1, SIM1, SIP3, SKI3, SKI8, SKN1, SKN2, SKP1, SLD5,
SLF1, SLM2, SLP2, SLP3, SLX4, SMB1, SMD1, SMD2, SMD3, SME1, SMI1, SMI1B, SMP2, SMX2, SNF12, SNF5, SNF6, SNF7, SNG3, SNG4, SNM1, SNO1, SNT1, SNU13, SNU66,
SNZ1, SOF1, SOG2, SOK1, SOL3, SPA2, SPC2, SPC3, SPC72, SPC97, SPC98, SPE2, SPO22, SPO72, SPP1, SPR1, SPS20, SPT20, SPT23, SPT8, SRD1, SRO77, SRP40, SSF1, SSH1,
SSN8, SSO2, SSR1, SSU1, SSU72, SSU81, SSY5, STB3, STD1, STE18, STE4, STE50, STF2, STI1, STN1, SUI1, SUI3, SUR7, SVF1, SWD1, SWD2, SWD3, SYF1, SYF2, SYG1,
SYN8, SYS1, SYS3, TAF10, TAF4, TAL1, TAP42, TAR1, TCA17, TCB1, TCB3, TCC1, TCO89, TEF4, TFS1, TGL99, THI13, THI4, TIF33, TIF34, TIF5, TIM10, TIM12, TIM13, TIM17,
TIM21, TIM22, TIM44, TIM50, TIM54, TIM8, TIM9, TIP1, TLG2, TLO1, TLO10, TLO11, TLO13, TLO16, TLO34, TLO4, TLO5, TLO7, TLO8, TLO9, TMA19, TOA2, TOM1, TOM20, TOM22,
TOM40, TOM6, TOM7, TOM70, TOS1, TOS4, TPI1, TRI1, TRM12, TRP2, TRP5, TRS20, TRS33, TRX2, TRY5, TSC11, TSM1, TSR2, TUS1, TVP18, UBC15, UBC8, UBP1, UBP6, UCF1,
UEC1, UME1, URA5, URA7, USO1, USO6, UTP13, UTP15, UTP18, UTP20, UTP21, UTP22, UTP4, UTP5, UTP9, VAC7, VAC8, VAM3, VAM6, VAN1, VID27, VMA22, VMA6, VMA8, VPH1,
VPH2, VPS11, VPS13, VPS16, VPS2, VPS20, VPS22, VPS23, VPS24, VPS28, VPS3, VPS33, VPS35, VPS4, VPS41, VPS51, VPS52, VPS53, VPS54, VPS70, VPS8, VPS9, VRP1, VTC3, VTC4,
VTI1, WBP1, WH11, WSC1, WSC2, WSC4, YAE1, YBH3, YEA4, YHM1, YHM2, YKT6, YMC1, YMC2, YML6, YPP1, YSY6, YTM1, YWP1, ZDS1
